Compound: CTX-0294885
Species: Homo sapiens
Database: Probes & Drugs

Targets (4):
- FGFR1 (fibroblast growth factor receptor 1): biochemical pActivity 7.46
- MAPK10 (mitogen-activated protein kinase 10): biochemical pActivity 6.12; cellular pActivity 6.43
- MAPK8 (mitogen-activated protein kinase 8): biochemical pActivity 5.58; cellular pActivity 6.55
- MAPK9 (mitogen-activated protein kinase 9): biochemical pActivity 6.16
